GO term: mitotic sister chromatid segregation
Species: Candida albicans SC5314
Database: Gene Ontology annotations
Description: The cell cycle process in which replicated homologous chromosomes are organized and then physically separated and apportioned to two sets during the mitotic cell cycle. Each replicated chromosome, composed of two sister chromatids, aligns at the cell equator, paired with its homologous partner. One homolog of each morphologic type goes into each of the resulting chromosome sets.
Identifier: GO:0000070
Synonyms: mitotic chromosome segregation
Parent terms: is a sister chromatid segregation; is a mitotic cell cycle process; part of mitotic nuclear division
Child terms with annotated genes: mitotic spindle elongation (7); mitotic chromosome condensation (7); mitotic metaphase chromosome alignment (20); mitotic sister chromatid separation (2); mitotic spindle assembly (12)
Aspect: biological process
Evidence codes: IBA biological aspect of ancestor; IEA electronic annotation; IMP mutant phenotype; IPI physical interaction

Genes annotated directly (9):
- CAC2 (Cac2p): acts upstream of or within, IMP PMID:23417560
- CSE4 (centromeric DNA-binding histone H3-like protein): acts upstream of or within, IMP PMID:12271118
- EIP1: acts upstream of or within, IPI with CGD:CAL0000192671 PMID:31411946; IMP PMID:31411946
- ESP1 (separase): acts upstream of or within, IMP PMID:31411946
- HIR1 (Hir1p): acts upstream of or within, IMP PMID:23417560
- KIP3 (tubulin-dependent ATPase): involved in, IBA
- MAD2 (spindle checkpoint protein): acts upstream of or within, IMP PMID:12100546
- MTW1 (MIND complex subunit): acts upstream of or within, IEA | involved in, IBA
- TUB4 (gamma-tubulin): involved in, IBA

Genes annotated directly: acts upstream of or within, IEA (4):
NSL1, CAALFM_C407220CA, CDC27, IPL1

Shown not to apply (1):
- CBF1 (Cbf1p): acts upstream of or within, IMP PMID:14659878

Further genes annotated to more specific terms (36):
- KIP1 (Kip1p)
- CSM1
- YCS4 (condensin subunit)
- BRN1 (condensin subunit)
- CDC28 (cyclin-dependent serine/threonine-protein kinase)
- MZT1
- TOP2 (DNA topoisomerase 2)
- CAALFM_C604120CA (uncharacterized protein)
- SMC4 (condensin subunit)
- CAALFM_CR02770CA (E1 ubiquitin-activating protein)
- CAALFM_CR02680WA (kinetochore-associated Ndc80 complex subunit)
- YCG1 (condensin subunit)
- VIP1
- HHT21 (Hht21p)
- KAR3 (Kar3p)
- CMD1 (calmodulin)
- CAALFM_CR06920WA (uncharacterized protein)
- CDC23 (anaphase promoting complex subunit)
- ASE1 (Ase1p)
- HTA1 (Hta1p)
- CAALFM_C111250WA (microtubule-binding protein)
- CDC5 (polo kinase)
- SPC98 (Spc98p)
- CAALFM_C112660WA (coiled-coil domain-containing protein)
- HHT1 (Hht1p)
- NUF2 (kinetochore-associated Ndc80 complex subunit)
- CAALFM_C107360WA (uncharacterized protein)
- SPC97
- CAALFM_C405340WA (anaphase promoting complex subunit)
- DAM1 (Dam1p)
- HHT2 (histone)
- CLB2 (B-type cyclin)
- CAALFM_C602640CA (uncharacterized protein)
- STU2
- BUB1 (protein kinase)
- CDC14 (phosphoprotein phosphatase)
